mmu-miR-1195
Mus musculus, Enrichr library TargetScan microRNA 2017

Set type: predicted targets of a microRNA
Resource: http://www.targetscan.org/

Genes (1290):
A1cf, Aak1, Aar2, Abca12, Abcb6, Abcg2, Abcg5, Abhd12b, Ablim1, Acadl, Acadm, Acbd3, Acsl6, Acss1, Actc1, Actr10, Acvr1c, Adam22, Adamts5, Adarb2, Adat2, Adcy5, Adcyap1, Add3, Adgrf5,
Adgrg7, Adh7, Afap1l1, Aff1, Aff2, Ago4, Agpat3, Agtr2, Ahcyl2, Ajap1, Ajuba, Akain1, Akap1, Akap11, Akap6, Aldh3a2, Aldh5a1, Alg2, Alpk3, Als2, Anapc1, Angel1, Angptl7, Ank, Ankrd35,
Ankrd44, Ankrd50, Ano5, Antxr1, Ap4e1, Ap5m1, Apbb1, Apob, Apobec2, Appbp2, Aqp1, Aqp2, Arf3, Arhgap44, Arhgef1, Arid2, Arl15, Arl8a, Armc8, Arpp21, Asap1, Asb11, Ascc3, Asph, Asxl1,
Atf7, Atg4a, Atg7, Atl2, Atp1b4, Atp2b1, Atp2b2, Atp5mk, Atp6v1c1, Atp7b, Atp9a, Atpaf1, Atpsckmt, Atrnl1, Atrx, Atxn1, Bace1, Bace2, Bach2, Bcap29, Bcl2l13, Bcl2l14, Bcl2l2, Bcl7a, Bdp1,
Begain, Bend4, Bhmt2, Bmp3, Bnip3l, Bod1, BOD1L1, Brca1, Brf1, Btbd9, C11ORF45, C11ORF57, C11ORF96, C15ORF52, C16ORF52, C17ORF47, C19ORF12, C1galt1, C1ORF116, C1qtnf7, C21ORF91, C22ORF31, C2cd2, C2ORF69, C2ORF73,
C5ORF51, C6ORF106, C6ORF120, C7ORF49, Ca13, Cab39, Cabp4, Cacfd1, Cacna1e, Cadm2, Calcb, Calcrl, Cald1, Calhm1, Caln1, Camk4, Camsap1, Camsap2, Camta1, Cand1, Capza1, Capza2, Card19, Casp3, Casq2,
Cass4, Cavin2, Cbln4, Ccdc102a, Ccdc127, Ccdc190, Ccdc50, Ccdc59, Ccdc6, Ccdc68, Ccn2, Ccnl2, Ccnt2, Cd28, Cd300e, Cd47, Cd5, Cdc14b, Cdc40, Cdc42, Cdc50b, Cdh16, Cdh26, Cdk13, Cdk18,
Cdk19, Celf2, Cep19, Cep85, Cep85l, Cers6, Cfap77, Chd2, Chd7, Chdh, Chic1, Chl1, Chml, Chmp3, Chmp7, Chrd, Chrm1, Chrna10, Chrna3, Chrnb2, Chst10, CHST6, Chst7, Chst8, Chtf8,
Clasp1, CLCA4, Clcn4, Clcn5, Cldn1, Cldn11, Cldn19, Cldn8, Clic5, CLLU1, Clmn, Clrn1, Clspn, CMTM2, Cmtm4, Cnga2, Cnnm3, Cnot6, Cnot6l, Cnot7, Cnpy1, Cntn2, Cntnap1, Cntnap2, Cntnap4,
Cog3, Cog5, Col19a1, Col1a2, Col23a1, Colq, Commd9, Cops2, Cops8, Coq4, Cpa4, Cpeb3, Cplx2, Cpsf7, Creb1, Creb3, Creb3l2, Crebl2, Crebrf, Crkl, Crtac1, Csf2rb, Csgalnact1, Csgalnact2, Csmd1,
Csnk1g1, Csrnp3, Ctbp2, Ctc1, Ctnnd2, Cttnbp2nl, Ctxn2, Cux2, Cxadr, Cxcl14, Cxcr2, Cxcr3, CXORF36, Ahrr, Cyp4v3, D130043K22Rik, Dagla, DAZ1, DAZ2, DAZ3, DAZ4, Dazl, Dbx2, Dclk1, Dclre1b,
Dcn, Dcp1a, Ddx5, Dennd1b, Dennd6a, Desi2, Dhx35, Diaph2, Dido1, Dio3, Dip2a, Dlg1, Dlg2, Dlg3, Dlgap4, Dlx3, Dmrtb1, Dnah8, Dnajb14, Dnajb5, Dnajc14, Dnajc27, Dnm3, Dock2, Dock3,
Dok4, Dph3, Dpy19l1, Dsc2, Dst, Dstn, Dtna, Dtx3, Dusp16, Dusp4, Dusp5, Dydc2, Dync1i1, Dzip1, Eaf1, Ebf1, Eda, Edar, Edem3, Edn2, Eef2kmt, Efcab14, Efcab3, Efcc1, Efr3a,
Egflam, Egln3, Eif1ax, Eif2ak1, Eif2s1, Elavl2, Elf1, Elk4, Ell3, Elmo2, Elovl6, Emcn, Enah, Eng, Enpp1, Epb41, Epha4, Epha8, Erbin, Erich1, Erlin2, Esco1, Esr1, Esrp2, Ets1,
Etv1, Etv3, Etv6, Exoc5, Extl2, Eya4, Ezh1, Faap100, Fam110a, Fam135b, Fam13b, Fam169a, Fam171a1, Fam217a, Fam219b, Fam221a, Fam241a, Fam3a, Fam50b, Fam53b, Fanci, Fat3, Fbn1, Fbrsl1, Fbxl20,
Fbxo28, Fbxo31, Fbxo41, Fbxo45, Fbxo8, FCGR3B, Fcgr4, Fermt1, Fgd4, Fgd6, Fgf11, Fgf2, Fgf23, Fhip2b, Filip1l, Flt1, Fmn1, Fndc3a, Fndc5, Fndc7, Fnip2, Foxl2, Foxn1, Foxo3, Fpgt,
FPGT-TNNI3K, Frat2, Frk, Frmd4a, Frs2, Fshb, Fut8, Fxn, Rufy3, Fyco1, Fzd3, Fzd5, Gabrg2, Gal3st3, Galnt10, Gart, Gas7, Gatad1, Gatd1, Gbe1, Gbx2, Gcc1, Gcn1, Gdap1, Gdnf, Gdpd2,
Gemin7, Gfra1, Gfra2, Ghrl, Gigyf1, Gins3, Git2, Gli3, Gltp, Cycs, Gmpr, Gnai1, Gnat1, Gng3, Gnl1, Gnrhr, Golga3, Gon4l, Gon7, Gorasp2, Gosr2, Gpa33, Gpbp1, Gpc6, Gpd2,
Gpihbp1, Gpn1, Gpr12, Gpr176, Gpr180, Gpr62, Gpr63, Gprin3, Gpsm2, Gpt2, Gpx6, Grhl3, Grin2a, Grip1, Grm1, Grm6, Grpel2, Gsk3b, Gtf3c1, Gtpbp1, Gtpbp2, Guca1a, Gypa, H6pd, Hand1,
Hapln1, Has1, Hcar2, HCAR3, Hectd4, Heg1, Helz, Herc2, Hexim1, Heyl, Hif3a, Hipk2, Hmbox1, Hmg20a, Hmgcr, Hnf1a, Hnrnpa1, Hnrnpa3, Cpd, Hoxa10, Hoxa5, Hoxa9, Hoxb3, Hoxc11, Hoxd10,
Hrh4, Hs2st1, Hs6st2, Hs6st3, Hspa1l, Hunk, Icam2, Icos, Icosl, Idi1, Ids, Ier2, Iffo2, Ifng, Ifnlr1, Igdcc4, Igfbp5, Iho1, Ikzf2, Ikzf3, Il10, Il16, Il17ra, Il17rd, Il18r1,
Il1rapl1, Il20ra, Il5ra, Il6ra, Ina, Inka2, Insr, Ipo9, Iqcb1, Iqcj, Iqgap3, Irs1, Irx4, Isl2, Ism2, Isx, ISY1-RAB43, Itgal, Itsn1, Jade3, Jcad, Jdp2, Jkamp, Jmjd6, Kalrn,
Kat6a, Katnip, Kazn, Kcnd2, Kcne3, Kcnip3, Kcnj15, Kcnk13, Kcnma1, Kcnn4, Kcnq3, Kctd15, Kctd2, Kdm4a, Keap1, KIAA0930, KIAA1143, Kif26a, Kif6, Kirrel3, Klf13, Klf6, Klf8, Klhl15, Klhl21,
Klhl24, Klhl42, Klhl5, Kmt2a, Kpna6, Krt80, Krt82, Krtap24-1, Kyat1, Lama1, Lancl1, Larp4, Lats2, Ldlr, Ldoc1, Lefty2, Lgi1, Lhfpl3, Lif, Lifr, Limd2, Lims1, Lin28b, Lin54, LINC00598, Lman1,
Lmo7, Lmtk3, Lmx1a, Loxhd1, Loxl2, Lpp, Lratd1, Lrp6, Lrrc38, Lrrc55, Lrrc58, Lrrc59, Lrrk1, Lsm11, Lsm12, Lypd6b, Lyrm4, Lztr1, Macf1, Mageb10-ps, Mall, Maml3, Manba, Mansc1, Map2k1,
Map3k2, Map4k4, Map9, Mapk1, Mapk8ip3, Mapre1, Marchf4, Mars2, Marveld3, Mavs, Max, Mb21d2, Mbd3, Mblac2, Mcph1, Mcrs1, Mctp2, Mcts1, Mdc1, Mdga1, Mdn1, Mecp2, Med13, Med15, Med22,
Med4, Mef2c, Meioc, Meis2, Meltf, Mertk, Mesd, Hgf, Metap2, Mettl8, Mfsd6, Mfsd8, Mgarp, Mgrn1, Micall1, Micos10, Mid2, Mief2, Mis12, Mkln1, Mkrn1, Mlana, Mlec, Mmd, Mmp11,
Mme, Mmp25, Mobp, Mogs, Mospd1, Mphosph6, Mppe1, Mpped2, Mrap2, Mras, Mro, Mrpl12, Mrpl35, Ms4a15, Msi1, Msln, Mtfp1, Mtnr1b, Mtrf1, Mtss1, Mucl3, Mvb12b, Mxd1, Myh10, Mylk3,
Myo9b, Myorg, Mysm1, Myzap, Naa38, Naa50, Nalf2, Nampt, Nap1l1, Nat1, Nav1, Nckipsd, Ncs1, Nde1, Ndst3, Ndufa9, Ndufaf5, Nedd4, Nemp2, Neto2, Neu1, Neurod2, Neurod4, Nfam1, Nfat5,
Nfib, Nfyc, Nhlh1, Nhlrc3, Nipal3, Nkain1, Nkd1, Nktr, Nkx2-2, Nkx2-3, Nodal, Nol11, Nol4, Nono, Nox4, Npr3, Nr1i2, Nr3c2, Nr4a1, Nr5a1, Nrbp2, Nrip1, Nrm, Nrxn3, Nsd1,
Nsf, Nsun5, Nsun7, Nt5c2, Ntng2, Ntrk2, Nuak1, Nudt15, Nudt21, Nudt3, Nudt4, Nxpe3, Olfml3, Olr1, Onecut2, Id3, Or51e1, Orm1, Osbpl11, Otud1, Otud3, Otulin, Ovol1, Oxct1, Oxgr1,
Pacc1, Paip2b, Pak2, Pakap, Pan3, Panx2, Panx3, Pag1, Paqr8, Pard6g, Parp10, Parva, Pax7, Pax9, Paxbp1, Pbdc1, Pbld1, PBOV1, Pbx2, Pbx3, Pcdh10, Pcdh17, Pcdhb6, Pcdhgc3, Pcgf5,
Pclo, Pcmtd2, Pcolce2, Pcsk1, Pcsk5, Pctp, Pde3a, Pde4b, Pde4d, Pde7a, Pdk3, Pdlim2, Pdp2, Pdpr, Pdzd2, Pex10, Pex14, Pex19, Pex5l, Pfkl, Pgap1, Pgr, Pgrmc1, Pgrmc2, Phactr2,
Phf13, Phf20, Phf20l1, Phlda3, Phlpp2, Pid1, Pigr, Pik3r2, Pik3r5, Pitpna, Pla2r1, Plcl1, Plekhg3, Plekhg7-ps1, Plekhm3, Plp1, Plxna2, Plxna4, Pmpcb, Pnkd, Pnma3, Podxl, Polr2m, Popdc2, Pou2f1,
Pou3f2, Pou4f1, Ppargc1a, Ppef2, Ppm1a, Ppp1cc, Ppp1r12a, Ppp1r18, Ppp1r9a, Ppp2r3a, Ppp4r4, Pptc7, Prcd, Prdm9, Prelid2, Prickle1, Prima1, Prkca, Prkcb, Prmt5, Prmt6, Proser2, Prps2, Prr7, Prrx2,
Psd3, Ptcd3, Ptger3, Ptgfr, Ptgs1, Ptpn21, Ptpn3, Ptpn4, Ptpn7, Ptpre, Ptprj, Ptprt, Pus7l, Rab11b, Rab11fip3, Rab18, Rab1a, Rab27b, Rab35, Rab39b, Rab43, Rab6a, Rab8b, Rabl3, Ralgapa2,
Ralgapb, Rap2a, Rapgef5, Rapgef6, Raph1, Rara, Rasgrf2, Rasgrp3, Rbbp6, Rbbp9, Rbm41, Rbm43, Rbms2, Rbsn, Rcan2, Rdh13, Reep2, Reep3, Relt, Rep15, Reps2, Rexo1, Rfwd3, Rgl1, Rgs5,
Rhcg, Rhoq, Rhov, Ric3, Rimklb, Rims3, Rit1, Rlim, Rnf103, RNF103-CHMP3, Rnf185, Rnf34, Rorc, RPS10-NUDT3, Rps6ka1, Rptor, Rrp7a, Rtkn2, Rtl8b, Rundc3b, Runx1, Sac3d1, Safb2, Samd12, Samd8,
Samtor, Sbf2, Scamp3, Sclt1, Scml4, Scn2a, Scn2b, Scn4a, Scn4b, Scn5a, Scnn1b, Scube2, Sdc3, Sdhaf1, Sdhc, Sec14l3, Sel1l, Selenoi, Sema4d, Sema5a, Sepsecs, Septin3, Septin6, Serp1, Serpina5,
Serpine1, Sertm1, Sesn1, Setd7, Aig1, Sez6l2, Sftpa1, Sgcb, Sgcd, Sgms2, Sgsh, Sh2d4b, Sh3bgrl2, Sh3d19, Sh3tc2, Shank2, Shb, Shisa6, Shmt1, Shtn1, Sidt1, Sigmar1, Sim2, Sir2l1, Ska1,
Skida1, Slain2, Slamf1, Slc10a2, Slc12a5, Slc12a7, Slc14a2, Slc16a9, Slc17a4, Slc1a2, Slc22a3, Slc22a8, Slc24a2, Slc25a27, Slc25a36, Slc25a43, Slc26a11, Slc26a2, Slc2a1, Slc31a2, Slc35f1, Slc35f3, Slc38a12, Slc39a14, Slc39a8,
Slc46a1, Slc4a11, Slc5a12, Slc6a12, Slc7a11, Slc7a1, Slc8a1, Slc9a8, Slitrk1, Smarcad1, Smc1a, Smco3, Smg1, SMIM21, SNHG28, Snph, Snrk, Snta1, Snx18, Snx22, Soat1, Sowahb, Sowahd, Sox11, Sox12,
Sox30, Sox6, Sp1, Sp4, Spa17, Spats2l, Spire1, Spred1, Sptb, Sptssa, Spty2d1, Srek1ip1, Srrm4, Srsf1, Ssbp2, Ssc4d, Ssh1, Ssr2, Ssr3, Ssx2ip, St3gal3, St3gal4, St8sia2, Stat1, Stat5a,
Stk17b, Stk38l, Stk4, Stmn2, STON1-GTF2A1L, Strn, Stum, Stx16, Stx3, Stxbp5, Stxbp5l, Suds3, Sun1, Synpo2, Syt14, Syt3, Szt2, Tacc1, Tafa2, Tafa4, Tagap, Tanc2, Tbc1d14, Tbc1d2, Tcof1,
Tcp1, Tctn3, Tead1, Tecpr1, Tecpr2, Tenm1, Tent5a, Tent5c, Tex22, Tfdp2, Tgds, Tgfa, Tgfb2, Thbs1, Them4, Themis2, Thoc2, Thrb, Tigit, Tiparp, Tkfc, Tlk2, Tln2, Tma16, Tma7,
Tmed10, Tmem100, Tmem132b, Tmem132c, Tmem164, Tmem182, Tmem183a, TMEM183B, Tmem184b, Tmem185b, Tmem196, Tmem200a, Tmem229a, Tmem231, Tmem242, Tmem245, Tmem252, Tmem268, Tmem33, Tmem44, Tmem79, Tmf1, Tmod2, Tmprss11f, Tnfrsf9,
Tnfsf10, Tnks2, Tnnt3, Tor1aip2, Tpd52l1, Tpp2, Tppp, Tprn, Tpst2, Tram2, Trappc11, Trappc13, Trappc3, Trdmt1, Trim27, Trim33, Trim46, Trim58, Trim62, Triqk, Trmt61a, Trmt9b, Trp53i11, Trpc5, Trrap,
Tsen54, Tshz2, Tspan11, Tspan33, Tspyl5, Ttc24, Ttc5, Ttc9, Ttc9c, Twsg1, Tyro3, Tyw5, Ube2f, Ube2j1, Ube2o, Ube2ql1, Ube2w, Ubn2, Ubxn2b, Unc13c, Unc5d, Uqcr10, Urb1, Usb1, Usf3,
Ush1c, Usp46, Usp51, Utrn, Vamp7, Vangl1, Vash2, Vav2, Vgll3, Vipr2, Vrk3, Vstm2b, Vstm4, Wars2, Wasf2, Wdr26, Wdr55, Wdr59, Wdr86, Wee2, Wipf3, Wnk1, Wnt7b, Wwtr1, Xkr5,
Xkrx, Xpc, Xpo4, Xtbd1, Xylb, Yipf3, Ylpm1, Ythdf1, Ythdf3, Ywhag, Zbtb1, Zbtb34, Zbtb38, Zbtb40, Zbtb44, Zbtb9, Zc3h11a, Zc3h12b, Zc3h14, Zc3h6, Zcchc14, Zcwpw2, Zdhhc17, Zdhhc2, Zdhhc8,
Zer1, Zfp12, Zfp202, Zfp276, Zfp287, Zfp319, Zfp322a, Zfp365, Zfp36l2, Zfp532, Zfp609, Zfp618, Zfp654, Zfp655, Zfp664, Zfp706, Zfp74, Zfp827, Zfp91, Zhx3, Zic1, ZNF154, ZNF197, ZNF397, ZNF398,
ZNF483, ZNF630, ZNF671, ZNF780A, ZNF831, Znrf1, Znrf2, Zpld1, Zranb2, Zscan26, Zswim5, Zxdc, Zzz3
